Organism: Danio rerio
Source: Alliance of Genome Resources curated wild-type expression
Aspect: zebrafish anatomy

Genes expressed here (24):
- adamts15a (ADAM metallopeptidase with thrombospondin type 1 motif, 15a): (Pharyngula:Prim-5, RNA in situ) PMID:25879701; (Hatching:Long-pec, RNA in situ) PMID:25879701
- bmp5 (bone morphogenetic protein 5): (Larval:Day 4, RNA in situ) PMID:27790787
- dlx2a (distal-less homeobox 2a): (Pharyngula:Prim-15, RNA in situ) PMID:32061871; (Pharyngula:Prim-15, RNA in situ) PMID:18929555; 20 more
- dlx3b (distal-less homeobox 3b): (Pharyngula:Prim-5, RNA in situ) PMID:10934026; (Larval:Day 4, RNA in situ) PMID:16509892
- dlx4b (distal-less homeobox 4b): (Hatching:Long-pec, RNA in situ) PMID:16509892
- dlx5a (distal-less homeobox 5a): (Larval:Protruding-mouth, RNA in situ) PMID:16509892; (Pharyngula:Prim-15, RNA in situ) PMID:21073867
- dlx6a (distal-less homeobox 6a): (Larval:Protruding-mouth, RNA in situ) PMID:16509892
- epha4b (eph receptor A4b): (Pharyngula:Prim-15, RNA in situ) PMID:10934026
- etsrp (ETS1-related protein): (Pharyngula:Prim-25, RNA in situ) PMID:28746880
- etv4 (ETS variant transcription factor 4): (Pharyngula:Prim-5, RNA in situ) PMID:23992145
- etv5b (ETS variant transcription factor 5b): (Pharyngula:Prim-5, RNA in situ) PMID:23992145
- fli1 (Fli-1 proto-oncogene, ETS transcription factor): (Pharyngula:Prim-5, RNA in situ) PMID:22589745
- hand2 (heart and neural crest derivatives expressed 2): (Pharyngula:Prim-5, RNA in situ) PMID:10934026; (Pharyngula:Prim-25, RNA in situ) PMID:18446220; 6 more
- hapln1a (hyaluronan and proteoglycan link protein 1a): (Pharyngula:Prim-15, RNA in situ) PMID:19267601
- irx3a (iroquois homeobox 3a): (Pharyngula:Prim-5, RNA in situ) PMID:34338288
- kdrl (kinase insert domain receptor like): (Pharyngula:Prim-25, RNA in situ) PMID:28746880
- nkx2-5 (NK2 homeobox 5): (Pharyngula:Prim-15, RNA in situ) PMID:30067987
- satb2 (SATB homeobox 2): (Pharyngula:Prim-25, RNA in situ) PMID:21089028
- snai1a (snail family zinc finger 1a): (Hatching:Pec-fin, RNA in situ) PMID:8306883; (Pharyngula:Prim-25, RNA in situ) PMID:8306883; 1 more
- sox9a (SRY-box transcription factor 9a): (Larval:Protruding-mouth, RNA in situ) PMID:26030420; (Hatching:Long-pec, RNA in situ) PMID:26030420
- tcf21 (transcription factor 21): (Pharyngula:Prim-15, RNA in situ) PMID:30427827
- tie1 (tyrosine kinase with immunoglobulin-like and EGF-like domains 1): (Pharyngula:Prim-25, RNA in situ) PMID:30067987; (Pharyngula:Prim-25, RNA in situ) PMID:28746880
- twist1a (twist family bHLH transcription factor 1a): (Hatching:Long-pec, RNA in situ) PMID:23165295
- wnt9b (wingless-type MMTV integration site family, member 9B): (Pharyngula:Prim-5, RNA in situ) PMID:18694329

Further genes annotated to more specific terms (12):
eif3ea, hdac4, cdh5, col15a1b, gnav1, brpf1, fstb, mir126a, stat4, adarb1a, gcm2, klf2a

Structure: pharyngeal arch 4
Identifier: ZFA:0001607
Synonyms: branchial arch 2; gill arch 2; visceral arch 4
Parent terms: is a pharyngeal arch 3-7
Child terms with annotated genes: pharyngeal arch 4 skeleton (12); aortic arch 4 (7)
